Endothelial Cell Heart Human
Homo sapiens, Enrichr library CellMarker 2024

Set type: marker genes of a cell type
Resource: http://bio-bigdata.hrbmu.edu.cn/CellMarker/

Genes (9):
- CLEC14A (C-type lectin domain containing 14A)
- ENG (endoglin)
- ICAM1 (intercellular adhesion molecule 1)
- IFI27 (interferon alpha inducible protein 27)
- KDR (kinase insert domain receptor)
- KLF2 (KLF transcription factor 2)
- NOTCH4 (notch receptor 4)
- PECAM1 (platelet and endothelial cell adhesion molecule 1)
- VWF (von Willebrand factor)
